GO term: L-serine-phosphatidylethanolamine phosphatidyltransferase activity
Species: Caenorhabditis elegans
Database: Gene Ontology annotations
Description: Catalysis of the reaction: L-1-phosphatidylethanolamine + L-serine = L-1-phosphatidylserine + ethanolamine.
Identifier: GO:0106245
Parent terms: is a phosphotransferase activity, for other substituted phosphate groups
Aspect: molecular function
Evidence codes: IEA electronic annotation

Genes annotated directly (2):
- pssy-2 (Phosphatidylserine synthase): enables, IEA
- pssy-1 (Phosphatidylserine synthase): enables, IEA
